[protein]-asparagine 3-dioxygenase activity
Bos taurus, Gene Ontology annotations

Catalysis of the reaction: peptidyl L-asparagine + 2-oxoglutarate + O2 = peptidyl 3-hydroxy-L-asparagine + succinate + CO2.

Identifier: GO:0036140
Synonyms: peptidyl-asparagine 3-dioxygenase activity
Parent terms: is a 2-oxoglutarate-dependent dioxygenase activity; is a catalytic activity, acting on a protein
Aspect: molecular function
Evidence codes: IBA biological aspect of ancestor; IEA electronic annotation

Genes annotated directly (1):
- HIF1AN (hypoxia inducible factor 1 subunit alpha inhibitor): enables, IEA; IBA
